GO term: phospholipase C-inhibiting G protein-coupled receptor signaling pathway
Species: Bos taurus
Database: Gene Ontology annotations
Description: A G protein-coupled receptor signaling pathway which proceeds with inhibition of phospholipase C (PLC) activity and a subsequent decrease in the levels of cellular inositol trisphosphate (IP3) and diacylglycerol (DAG).
Identifier: GO:0030845
Synonyms: G-protein-coupled inhibitory pathway of phospholipase C; GPCR signaling pathway coupled to inhibition of phospholipase C activity; GPCR signaling pathway via inhibition of PLC; phospholipase C-inhibiting G-protein coupled receptor signaling pathway; PLC-inhibiting GPCR signaling pathway
Parent terms: is a G protein-coupled receptor signaling pathway
Aspect: biological process
Evidence codes: IEA electronic annotation

Genes annotated directly (1):
- PLEK (pleckstrin): involved in, IEA
